Pad18 neuroblast
Drosophila melanogaster, Alliance of Genome Resources curated wild-type expression

Neuroblast 18 of the dorsal anterior protocerebrum.

Identifier: FBbt:00005859
Parent terms: is a dorsal anterior protocerebral neuroblast

Genes expressed here (1):
- tll (tailless): (embryonic stage 11, in situ reporter) PMID:12835380
